Neurod1 (neurogenic differentiation 1)
Mus musculus, RegNetwork

Targets (19):
- Runx1t1 (RUNX1 translocation partner 1)
- Smarca4 (SWI/SNF related, matrix associated, actin dependent regulator of chromatin, subfamily a, member 4)
- Eya1 (EYA transcriptional coactivator and phosphatase 1)
- Ipo5 (importin 5)
- Nr4a1 (nuclear receptor subfamily 4, group A, member 1)
- Rbl1 (RB transcriptional corepressor like 1)
- Mixl1 (Mix paired-like homeobox)
- Six1 (sine oculis-related homeobox 1)
- Zfhx3 (zinc finger homeobox 3)
- Ins1 (insulin I)
- Neurog3 (neurogenin 3)
- Foxo1 (forkhead box O1)
- Neurod1 (neurogenic differentiation 1)
- Ins2 (insulin II)
- Gck (glucokinase)
- Iapp (islet amyloid polypeptide)
- Foxa2 (forkhead box A2)
- Rb1 (RB transcriptional corepressor 1)
- Pax4 (paired box 4)
